# Disorientation

Organism: Homo sapiens
Source: DisGeNET, all sources
Class: Sign or Symptom

Score below 0.1, mostly text-mined (12):
PSEN1 PSEN2 ACTB APOH APP BRCA2 DAB1 EFNA1 NUCB2 TP53BP1 USP7 NBEAL1

UMLS: C0233407
